# mTOR kinase Inhibitor 2

Organism: Homo sapiens
Source: Probes & Drugs

Targets (5):
- RICTOR (RPTOR independent companion of MTOR complex 2): biochemical pActivity 5.62
- MLST8 (MTOR associated protein MLST8): biochemical pActivity 5.62
- RPTOR (regulatory associated protein of MTOR complex 1): biochemical pActivity 6.75; cellular pActivity 5.62
- MAPKAP1 (MAPK associated protein 1): biochemical pActivity 5.62
- MTOR (mechanistic target of rapamycin kinase): biochemical pActivity 5.62
